Organism: Mus musculus
Source: Alliance of Genome Resources disease annotations
Evidence codes: IEA electronic annotation

Associated genes (1):
- Pitx2 (paired-like homeodomain transcription factor 2): implicated via orthology, IEA based on PITX2 (Hsa)

Disease: anterior segment dysgenesis 4
An anterior segment dysgenesis that has material basis in heterozygous mutation in the PITX2 gene on chromosome 4q25.
Identifier: DOID:0080609
Synonyms: ASGD4; IHGA; IRID 2; IRID2; iridogoniodysgenesis type 2; iris hypoplasia with early onset glaucoma, autosomal dominant
Parent terms: is a autosomal dominant disease; is a anterior segment dysgenesis; is a glaucoma; is a Tooth Abnormalities
